Organism: Homo sapiens
Source: Harmonizome dataset HMDB Metabolites of Enzymes
Set type: metabolite
Association: protein-metabolite associations by manual literature curation
Measurement: association by literature curation

Genes (42):
- ABHD4 (abhydrolase domain containing 4, N-acyl phospholipase B)
- ATP10A (ATPase phospholipid transporting 10A (putative))
- ATP10B (ATPase phospholipid transporting 10B (putative))
- ATP10D (ATPase phospholipid transporting 10D (putative))
- ATP11A (ATPase phospholipid transporting 11A)
- ATP11B (ATPase phospholipid transporting 11B (putative))
- ATP11C (ATPase phospholipid transporting 11C (ATP11C blood group))
- ATP8A1 (ATPase phospholipid transporting 8A1)
- ATP8A2 (ATPase phospholipid transporting 8A2)
- ATP8B1 (ATPase phospholipid transporting 8B1)
- ATP8B2 (ATPase phospholipid transporting 8B2)
- ATP8B3 (ATPase phospholipid transporting 8B3)
- ATP8B4 (ATPase phospholipid transporting 8B4 (putative))
- ATP9A (ATPase phospholipid transporting 9A)
- CEPT1 (choline/ethanolamine phosphotransferase 1)
- NAPEPLD (N-acyl phosphatidylethanolamine phospholipase D)
- PEBP1 (phosphatidylethanolamine binding protein 1)
- PEBP4 (phosphatidylethanolamine binding protein 4)
- PEMT (phosphatidylethanolamine N-methyltransferase)
- PISD (phosphatidylserine decarboxylase)
- PLA2G10 (phospholipase A2 group X)
- PLA2G12B (phospholipase A2 group XIIB)
- PLA2G1B (phospholipase A2 group IB)
- PLA2G2D (phospholipase A2 group IID)
- PLA2G2E (phospholipase A2 group IIE)
- PLA2G2F (phospholipase A2 group IIF)
- PLA2G3 (phospholipase A2 group III)
- PLA2G4A (phospholipase A2 group IVA)
- PLA2G4B (phospholipase A2 group IVB)
- PLA2G5 (phospholipase A2 group V)
- PLA2G6 (phospholipase A2 group VI)
- PLD1 (phospholipase D1)
- PLD2 (phospholipase D2)
- PLD3 (phospholipase D family member 3)
- PLD4 (phospholipase D family member 4)
- PLSCR1 (phospholipid scramblase 1)
- PLSCR2 (phospholipid scramblase 2)
- PLSCR3 (phospholipid scramblase 3)
- PLSCR4 (phospholipid scramblase 4)
- PLSCR5 (phospholipid scramblase family member 5)
- PLTP (phospholipid transfer protein)
- SELENOI (selenoprotein I)

Set: PE(20:3(8Z,11Z,14Z)/20:1(11Z))
Link: http://www.hmdb.ca/metabolites/HMDB09362
